microRNA set: CAUUCAU
Species: Gallus gallus
Database: miEAA, miRBase Seed family mature

microRNAs (1):
- gga-miR-1782
